# Pseudolymphoma

Organism: Homo sapiens
Source: DisGeNET, all sources
Class: Neoplastic Process

Score below 0.1, mostly text-mined (58):
BCL2, TNFRSF8, CCND1, BRCA2, CDKN2A, CSE1L, CTNND1, HIF1A, IFI27, IL3RA, LEPR, MME, NFATC1, NOS1, NOS2, PDGFRA, PSMD9, PTPN6, RANGAP1, RPE65, S100A9, CCL2, SLC2A1, TRBV20OR9-2, TP53,
UVRAG, VEGFA, TP63, SPHK1, BCL10, BCAR1, KNTC1, USP34, CDK2AP2, ZNRD2, DCTN6, SUB1, CKAP4, RPP14, SEC14L2, SMUG1, B3GAT1, LAMTOR2, ICOS, TMED7, SF3B6, SPHK2, TSPYL2, FYRD1, TICAM2,
MIR150, WG, PRB2, TMED7-TICAM2, TMX2-CTNND1, H3P8, H3P23, H3P10

UMLS: C0221269
